antenatal
Homo sapiens, Harmonizome dataset GeneRIF Biological Term Annotations

Set type: biological term
Association: gene-biological term associations from literature-supported statements describing functions of genes
Measurement: association by literature curation

Genes (20):
NR3C1 IGF1 SLC12A1 SUCLG1 ABCB1 IGFBP1 HSD11B2 COMT EIF2B1 APOE SFTPB COL4A1 SLC6A4 GSTP1 MTHFR MIR21 TGFBR2 MME BSND MMP9
